Organism: Homo sapiens
Source: Probes & Drugs

Targets (9):
- PGR (progesterone receptor): biochemical pActivity 7.67
- PPO2: biochemical pActivity 5.58
- KMT2A (lysine methyltransferase 2A): biochemical pActivity 5.4
- NR3C1 (nuclear receptor subfamily 3 group C member 1): cellular pActivity 6.85
- SHBG (sex hormone binding globulin): biochemical pActivity 8.78
- AR (androgen receptor): biochemical pActivity 7.98
- MEN1 (menin 1): biochemical pActivity 5.4
- LMNA (lamin A/C): biochemical pActivity 8.35
- ESR1 (estrogen receptor 1): biochemical pActivity 5.92

Compound: ETHISTERONE
